Gene list: beta-ketothiolase deficiency
Species: Homo sapiens
Database: Enrichr library Jensen DISEASES
Set type: genes associated with a disease
Resource: http://diseases.jensenlab.org/

Genes (12):
- ACAA1 (acetyl-CoA acyltransferase 1)
- ACAA2 (acetyl-CoA acyltransferase 2)
- ACAD8 (acyl-CoA dehydrogenase family member 8)
- ACADL (acyl-CoA dehydrogenase long chain)
- ACADM (acyl-CoA dehydrogenase medium chain)
- ACADSB (acyl-CoA dehydrogenase short/branched chain)
- ACADVL (acyl-CoA dehydrogenase very long chain)
- ACAT1 (acetyl-CoA acetyltransferase 1)
- ACAT2 (acetyl-CoA acetyltransferase 2)
- ETFA (electron transfer flavoprotein subunit alpha)
- FTCD (formimidoyltransferase cyclodeaminase)
- SLC25A13 (solute carrier family 25 member 13)
